Phenotype: Abnormal nasolacrimal system morphology
Species: Homo sapiens
Database: Human Phenotype Ontology gene annotations
Description: An abnormality of the nasolacrimal drainage system, which serves as a conduit for tear flow from the external eye to the nasal cavity.
Identifier: HP:0000614
Synonyms: Abnormality of the nasolacrimal system
Parent terms: is a Abnormal ocular adnexa morphology
Child terms with annotated genes: Dacryocystitis (9); Abnormal lacrimal punctum morphology (18); Abnormal lacrimal duct morphology (59); Abnormal lacrimal gland morphology (10)

Genes with this phenotype in their diseases (20):
- NDUFB11 (NADH:ubiquinone oxidoreductase subunit B11): Microphthalmia with linear skin defects syndrome (ORPHA:2556, frequent)
- MBTPS2 (membrane bound transcription factor peptidase, site 2): Ichthyosis follicularis-alopecia-photophobia syndrome (ORPHA:2273, frequent)
- TWIST1 (twist family bHLH transcription factor 1): Saethre-Chotzen syndrome (OMIM:101400)
- EYA1 (EYA transcriptional coactivator and phosphatase 1): Branchiootic syndrome (ORPHA:52429, occasional)
- KAT6B (lysine acetyltransferase 6B): Blepharophimosis-intellectual disability syndrome, SBBYS type (ORPHA:3047, occasional)
- BCL10 (BCL10 immune signaling adaptor): MALT lymphoma (ORPHA:52417, occasional)
- HCCS (holocytochrome c synthase): Microphthalmia with linear skin defects syndrome (ORPHA:2556, frequent)
- IGH (immunoglobulin heavy locus): MALT lymphoma (ORPHA:52417, occasional)
- PTDSS1 (phosphatidylserine synthase 1): Lenz-Majewski hyperostotic dysplasia (ORPHA:2658, frequent)
- FGFR2 (fibroblast growth factor receptor 2): Saethre-Chotzen syndrome (OMIM:101400)
- KIF11 (kinesin family member 11): Microcephaly-chorioretinopathy-lymphedema syndrome (ORPHA:2526, occasional)
- BIRC3 (baculoviral IAP repeat containing 3): MALT lymphoma (ORPHA:52417, occasional)
- PEX6 (peroxisomal biogenesis factor 6): Deafness-enamel hypoplasia-nail defects syndrome (ORPHA:3220, very frequent)
- MALT1 (MALT1 paracaspase): MALT lymphoma (ORPHA:52417, occasional)
- COX7B (cytochrome c oxidase subunit 7B): Microphthalmia with linear skin defects syndrome (ORPHA:2556, frequent)
- KRAS (KRas proto-oncogene, GTPase): Encephalocraniocutaneous lipomatosis (ORPHA:2396, frequent)
- FOXP1 (forkhead box P1): MALT lymphoma (ORPHA:52417, occasional)
- PEX1 (peroxisomal biogenesis factor 1): Deafness-enamel hypoplasia-nail defects syndrome (ORPHA:3220, very frequent)
- SIX1 (SIX homeobox 1): Branchiootic syndrome (ORPHA:52429, occasional)
- FGFR1 (fibroblast growth factor receptor 1): Encephalocraniocutaneous lipomatosis (ORPHA:2396, frequent)

Further genes annotated to more specific terms (75):
ABCA12, ALOX12B, ALOXE3, ASPRV1, BTNL2, CACHD1, CD151, CREBBP, CTLA4, CYP4F22, EP300, FEM1B, FGF10, FGFR3, FOXL2, FRAS1, FREM1, FREM2, GJB2, GJB6, GLI2, GRIP1, HLA-DPA1, HLA-DPB1, HLA-DRB1,
HMX1, IGSF3, KAT6A, KDM2B, KDM6A, KMT2D, KNSTRN, LEMD3, LIPN, MED12, MEGF8, NHP2, NIPAL4, NIPBL, NOP10, PAX1, PAX3, PIK3CD, POLR1B, POLR1C, POLR1D, PPP1CB, PPP2R3C, PRMT7, PRR12,
PRTN3, PTPN22, SATB2, SDR9C7, SF3B4, SIX5, SLC25A24, SMC3, SMC5, SMCHD1, SOX10, SOX6, SPRED2, SULT2B1, TAF1, TCOF1, TET3, TFAP2A, TGDS, TGM1, TP63, TRRAP, UBR1, USB1, YY1
